GOBP_CD4_POSITIVE_ALPHA_BETA_T_CELL_PROLIFERATION
Homo sapiens, MSigDB 2026.2.Hs, GO biological process

CD4-positive, alpha-beta T cell proliferation

Exact source: GO:0035739

Members (12):
- LGALS9C (galectin 9C)
- TGFBR2 (transforming growth factor beta receptor 2)
- CD274 (CD274 molecule)
- TWSG1 (twisted gastrulation BMP signaling modulator 1)
- CD55 (CD55 molecule (Cromer blood group))
- VSIR (V-set immunoregulatory receptor)
- XCL1 (X-C motif chemokine ligand 1)
- TARM1 (T cell-interacting, activating receptor on myeloid cells 1)
- LGALS9 (galectin 9)
- ARG2 (arginase 2)
- CD81 (CD81 molecule)
- LGALS9B (galectin 9B)
